Organism: Rattus norvegicus
Source: Rat Genome Database disease ontology annotations
Evidence codes: ISO sequence orthology

Genes annotated directly (1):
- Gstz1 (glutathione S-transferase zeta 1): ISO from OMIM; ISO from ClinVar PMID:25741868

Disease: Maleylacetoacetate Isomerase Deficiency
A disease characterized by mild elevations in succinylacetone in blood and urine, usually identified by newborn screening. (OMIM)
Identifier: DOID:9007857
Synonyms: BENIGN HYPERSUCCINYLACETONEMIA; BHSA; GSTZ1-RELATED CONDITION; MAAID; MAAI DEFICIENCY; MHSA
Parent terms: is a amino acid metabolic disorder
